# LOX-IMVI

Organism: Homo sapiens
Source: Harmonizome dataset Klijn et al., Nat. Biotechnol., 2015 Cell Line Gene Expression Profiles
Set type: cell line
Association: gene-cell line associations by differential expression of gene across cell lines
Measurement: gene expression by RNA-seq

Human melanoma cell line. (BRENDA Tissue and Enzyme Source Ontology, BTO_0004151)

High expression (822):
SDCCAG8 NAGS PRKCE SLC20A1 ABL1 ADAMTS6 ITPRIP BTBD19 FHAD1 QTGAL LINC01465 NPC1 FGF2 KIAA1549L NEMP2 NUDT6 NRP2 PPP1R18 TPGS1 RBMS1 GPAM FMNL3 RTTN YBX3P1 ZHX3
SLC7A11-AS1 NPHP3-AS1 SPOCD1 HIC1 TMEM231 PRPF40B LOC654342 FAM167A HMGA1 RGS3 SSBP4 TM4SF19 CFAP251 PXN-AS1 RAPSN TM4SF19-DYNLT2B RTN4 LIMS1 NOSIP SLC25A3 SMG6 ELK3 EPG5 MOK NLE1
TWF2 MAPKAP1 STEAP3 AGBL5 SEPTIN10 CHCHD5 ACOX3 AGAP2-AS1 TGFBR2 BDNF CCDC85B NCOR2 ADAM17 CDK17 VPS26C UGCG MTHFD2L SPHK1 MMS19 RRAS AOX1 SMAD5-AS1 RPLP0 RPS17 BACH1
DRP2 TCHP APBB2 IER5L YBX3 DCP1B ERF RARG BIVM MIR564 NOB1 HCFC1R1 SUGCT CTDNEP1 RGL2 NELFE ZNF496 DYRK3 SNHG7 NFKBIL1 RXRB UPP1 FRMD6-AS1 MNT MARF1
TRMT2B NRIP1 DAXX FERMT3 LTBP3 SPRED3 SPEG CTSB PAPLN POLR1E FAM89B BTG1 LOC100506014 PHF12 UBXN1 MYG1 TMEM35B C14orf93 TNS2 NCK2 CEBPB DCTN1 GABBR1 RPL22L1 DCTN1-AS1
SUPT3H SLC25A37 MSANTD3 POLM PBX3 RIN1 EIF4B TSSK6 LRFN3 FLJ42351 SHKBP1 BDNF-AS FTCDNL1 SMIM29 HP11026 LMBR1L PBX2 MTG1 ADAM19 ALKBH2 PXN SLC22A4 DLG4 PLEKHA5 CATSPER2P1
HDAC7 COX7A2L ABCA1 HSF1 CUL9 DDX54 LOC100128077 USP25 ZFP64 AP2S1 TMEM42 PCGF1 KCNJ5-AS1 OSCAR SPSB2 PEAR1 SCN8A CUL7 GRIN2D BAX LOC100506235 KLF16 MARCKS KLF7 GPANK1
LTBP4 CASC3 R3HDM2 PEMT ORAI1 KDSR ARL2 C16orf86 ZNF449 LBX2 INO80B DNPH1 SPRED2 MT2A RTEL1-TNFRSF6B RPP25L MAP3K12 NT5C TNIP2 MC1R FDXR PEX16 RTN2 WHRN TSTD3P
GLIDR SNX17 SCRN2 RGS10 EVA1B ZNF688 GFPT2 AGPAT4 GSDMD FOSL2 LTBR SH3PXD2B EIF1 ATXN2 MAML2 SRGAP1 MIR3605 APLP2 MIR4263 NBAS MAF1 TNFRSF6B PRDM4 FRMD6 NAGPA-AS1
RING1 PHC2 ROBO3 SMAD5 POLR1H STX1B L3MBTL3 LOC730257 MIR1229 MAPKAPK5-AS1 PRKAG1 CCNG1 NFATC2 PGS1 TMEM101 PDE4DIP SMIM3 RCAN1 NAP1L1 SOD2 CAPS2 LOC100128105 ANTXR2 FANCE BOLA2B
ARHGEF2 LOC155060 SNHG29 ALAD NPHP3-ACAD11 SPATC1L RNY5 C6orf52 CFAP58 ENKUR MRPS5 DRAM1 STK17A CIZ1 SNORD95 STAT6 FLJ41757 MAPK11 C11orf68 SPATA31H1 CNTNAP1 COL6A2 SMAGP TMEM256-PLSCR3 ZNF205-AS1
EFR3A POLL MIR2277 EHMT2 CUTA TAF10 CAMTA2 URM1 DNMBP-AS1 XRN2 MRPL10 LOC100652758 RASA1 TRIM39-RPP21 LOC100506286 USP34 MT1E SP140 LRRC23 ATG13 VCL NOL4L CDCA4 CRYZL1 DNAH11
PLIN3 C19orf48P PROCR POLRMT CSKMT NME3 EIF3CL GPR68 SNORD50A LETMD1 NUDT3 HEBP1 ATG7 LINC00910 NEAT1 ACAD11 MIR3610 AGAP2 SYF2 TMSB10 PFDN4 VPS28 FRS3 TARBP2 UBALD2
HERC2P10 PEG10 NEIL2 NEK6 PAPPA IFT38 DHX58 AEBP2 BTBD8 PLD2 GJC1 GIT1 INO80B-WBP1 UBE2R2 C20orf144 DPYD LBX2-AS1 LOC642441 CCDC61 MCRIP1 LANCL1 LOC100130219 SASH1 VGF PPP1R15A
CFL1P1 MAP3K20-AS1 EML3 SMYD5 MIR4793 GAPDH DOCK1 CPNE1 IMPDH2 DBN1 RPUSD4 CBLN3 PCNX1 FAM86JP PFDN5 PCGF2 TTL MAP3K7 ATF6B FMNL1 VEPH1 RAI14 ZNF205 AZIN2 ZEB1
PLAUR LOC554249 ZNF581 PTPRS SMAD3 MED12 LINC00847 ZNF280C WDR54 MFSD1 CLIC1 APEX1 ARL13A ABCC10 BBC3 AKAP12 PPM1M NOC4L CDKL1 GID4 FAM43A DMAC1 CSTB ATXN7L3 ATP5MC2
METTL9 PANX1 EPB41L2 RARB DCTN2 GADD45B FLCN TLN1 C2CD2 SNORA56 CTDSP2 NOTCH2NLA RPP21 ARMC2 TRAF7 CERCAM RNF44 KCMF1 GPR176 CIC ZNF579 HGS LOC100130331 TTC31 WASHC1
AGBL2 TMEM256 APLF ZNF575 TAF1L CIMAP1B COL27A1 HIVEP2 B4GALT6 ALKBH7 MAP3K7CL RPTOR SERPINB8 VAC14 PWP1 SNAPC2 MIR943 ZNF740 SSC5D SNORD58B FKBP8 NSD2 TRAM2-AS1 PLTP UCN
SLC35H1 MIR423 STRIP2 LOC654841 PTPRG CDK4 SFXN3 ARL6IP4 LINC00963 WHAMMP3 SNAPC3 ZBTB38 POU2F2 PTRH1 YES1 LHB LY6K STARD3 ASB1 GNAQ C12orf43 LRP4 CHST11 TTC9C ABCA15P
ASB6 THOC6 DNMBP MTCL3 PRR7 NUTM2A-AS1 RPL13A TMEM240 LRP4-AS1 LAT ALOX12 WASF2 FGF7P3 PRR11 TAX1BP3 METAP2 TAOK3 SCARF1 TGFBR3L AATF TNIP1 FTX PTPN11 MTHFD1L HDGFL2
SNORA60 FHOD3 LOC100653061 SESN2 SNHG28 ARL2-SNX15 XRCC1 ADD1 NAV3 LOC100507460 CIMIP7 EIPR1 STOML2 NICOL1 SPATS2 HMGN4 MRPL45 TBKBP1 GTF2H2 PSMD9 MCTP1 CHMP6 FTL GTF2H2C_2 LLGL1
GTF2F1 TCEAL8 MIR641 ANKRD11 LSM12 BMAL2 PEX2 SP100 GART C8orf82 MRPS24 LINC03124 PITPNM1 CBARP EP400 TNFRSF1A ACTR2 TRUB2 CTBP1 ENKD1 SNORA69 SRP54-AS1 SOCS3 SLC27A1 CDCA7L
RBFA NAALAD2 ZBTB26 MIR4426 ZNF438 GSTO1 SMOX TFAP4 GPN1 CYC1 ARHGAP18 HSD11B1L TRIP10 TRPV2 LOC100508329 STXBP5-AS1 MAP2K2 TLE4 BOP1 RACK1 NAGPA OSBPL8 NEDD4L MED16 ALKBH8
IGF2BP2 BMPR2 LOC391322 MRPS18B NEURL2 MLXIP NEDD4 GNL1 LPIN1 CCT4 SH2B3 SIGIRR RBM44 PIGF VEGFA NHP2 GGN COPS6 RMDN1 ATF7 DPH5 FLYWCH1 TRAF3 ELL MCRS1
PTGES2 LOC100506023 UBTF CPSF1 PHB2 PKD1L1 PTPRG-AS1 RNF20 PURA ANTXR1 LEMD2 LINC01816 PCLO TMEM18 PLA2G4C CYP2D7 IGFALS RPL8 CCDC50 MGAT5B TNC SBF2 ZNF865 ANKRD27 CD109
HS1BP3 WDFY2 CFAP73 FLOT1 LSM2 MTLN TMEM145 RPL10A MIR3934 XKR8 FER1L5 PLSCR3 RASSF8 TEAD2 RBM19 HACL1 RSAD1 CEP120 CHST7 NLK BCL3 RIMKLB RNF215 MEX3C KCND1
SNORD15A FEZ2 MIR22 DTD1 EIF3IP1 IDH1-AS1 OXLD1 MAP2K5 EEF1D RNF31 VAC14-AS1 HSD17B1 CSNK1G3 SFSWAP LSS GAS6-AS1 IFFO1 SLC7A5P2 TEAD4 MPG CDK14 ANP32B LINC01140 ZNF446 TFCP2
ATF4 OST4 PEX12 NAT9 EIF3F KTN1-AS1 LILRB3 SPEF1 ATP2B1-AS1 POLE4 ZBTB14 DENND10P1 LIX1L KLHL9 CNTLN GTPBP2 ATP6AP1L SAMD4B RUSC2 KCTD12 SKIC2 LOC100289230 TAP2 SPRED1 MSH5
DDX41 CDC42EP4 URGCP-MRPS24 NATD1 KLC4 RPS9 NELFA FBXO22 KIRREL1 DDIT3 IKZF4 HTRA2 DSE MAP3K20 BCL2A1 MAP4K4 DUSP18 QARS DLGAP1-AS1 NCKAP5L CSRNP1 FBXL19 PHF3 NAV1 ZIC2
SCRN1 ZC3H10 PHLDA1 SNORD50B VARS1 STX16 ANKRD50 COQ4 FAM174C FOSL1 TMEM39B FOXO3B LOC100133039 TMEM268 RFX3 LOC646778 SSR3 VASP SNORA57 WNK1 ECSIT GTF2H4 MBD5 SPAG4 JMY
SGSM2 ATP5F1D CFAP418 ITPRIPL2 EEF1G CKAP2L DUS3L ADA RNF2 MIR4315-2 LOC100287837 ZFAND3 ZFTRAF1 ZNF517 ZNF703 COASY LOC439994 CRADD FAM193A UIMC1 MED24 ZC3H12A PHLDA3 GPAA1 CELSR3
ANXA11 PAN3-AS1 C1QTNF12 ARHGEF25 SERPINE3 NUDC PPP1R9B LOC100130428 TAF15 HMG20B USP22 CTBP1-AS RAB10 IRAK1BP1 RPS15AP10 TSC22D1-AS1 RPL36 WASH7P ERCC1 FAABTP TAS2R20 ATOSB TRNAU1AP VPS52 MRPL53
RAC3 RASA4B TMEM129 NDUFS7 MOB3A CLTA AGPAT1 PCSK4 ECI2 NUMBL COL6A1 RHOQ NR4A3 RPL23AP7 P2RX5-TAX1BP3 RPL41 MZT2A SIRT6 ARL9 PMS2P4 EXD3 BEND3P3

Low expression (746):
MCTS1, C1GALT1C1, PPP6R2, PIK3C2B, SLC51A, USP9X, CREG1, UBR3, DHCR7, ZNF441, SFXN1, ALDH5A1, ZNF138, ACBD7, ZNF44, KLHL26, FAM117A, ZNF417, ZNF765, BMP8B, ADM2, UNC13B, SNRPD3, TPM3P9, ASF1B,
MICOS10, SLC2A11, SIMC1, ZNF600, TIRAP, ZNF571-AS1, ZNF845, DGAT2, MRS2, DENND6B, ZNF571, SEL1L3, SNAI1, ZNF823, LRP5, FUCA1, FOXN3, ATP11A, ZNF836, CHKA, PLCG2, HDAC11, ZNF28, SLC9B2, NSUN5,
TPD52, STAG2, ZNF613, TUFT1, ZNF320, TVP23C-CDRT4, AIFM2, RNF157, PICK1, ZNF350, HSD17B10, TSR2, DHX15, CCDC120, STBD1, PHGDH, KIF21A, SPACA6, SEMA4D, NUAK2, SLC25A17, MERTK, ZNF440, ZNF808, PDLIM1,
RNF157-AS1, MIR4728, GLUL, HCCS, LOC148709, PRDX2, ZNF83, PSEN2, XPNPEP3, LITAF, ZNF252P, LOC100506730, CELSR2, SORT1, TSPAN15, SNORA20, ARRDC4, PPP1R10, ACSL1, FBXO25, TSSK2, ZNF35, NINJ1, SLC27A5, PRKACA,
TARDBP, LARP1B, SLC46A1, PSMC2, DYNLL2, POLR2B, ZNF525, LRRC75B, OSBP2, RNASET2, PLPP3, PCP2, GORASP2, ARHGEF10L, DMC1, SLC12A7, CLCN4, PTPN3, UFD1, ZNF675, CLTC, SNX10, LOC90784, SPECC1, PLXNB2,
GALNT12, SPTB, P2RX5, LGALSL, SLCO3A1, ABHD3, NKX3-1, LMOD1, BRME1, RTL10, FAM222A, ZNF544, MT-ND4L, LIN54, LOC100130705, TVP23C, BDH1, STXBP2, IMPDH1, CELSR1, SHROOM1, PDZD2, MYO7A, RAB11FIP4, TMEM192,
CPT2, POU5F1, IFT172, SARM1, CASP2, ZNF620, JTB, GFOD3P, CAMK1D, YPEL3, PIGX, DNAJC11, MGST2, TTC9, TUBA4A, TRMU, CENPU, ZNF488, SLC25A44, ATPAF1, EPHX1, HSD11B2, SLC2A8, URGCP, PDXDC1,
MPC2, GP1BA, ERBB2, CD101, C1QTNF9B, CCDC125, PIK3AP1, ATG4B, SORL1, EBP, TMED10P1, ESCO2, OVGP1, PLEKHB1, SERINC2, SLC30A9, ULK2, RBBP7, TFR2, SIPA1L2, COPB2, PRKCZ, NETO2, S100A5, GRAMD2B,
L3MBTL2, ETV7, ZC3HAV1, SLC35A2, ZNF14, ICA1, ERI2, LAMA5, MFNG, RNF207, GDE1, C8G, DNAH3, FAM185A, GOLGA2P5, SMARCA5, ELOF1, CIMAP2, CDC6, FGD4, PBX4, RAP1GAP, ZMPSTE24, NT5C2, MAN1C1,
TP53I11, ATP6V1E1, DGCR2, SETD9, NR4A2, MICOS10-NBL1, SULT1A1, RTN4R, CGN, DERL3, MTRNR2L1, XBP1, MT-ATP6, STYXL1, ZNF844, SH2D4A, BCLAF1, SEC24A, SLC1A1, RBM47, VSIR, NUDT9, SUSD2, APBB1, NUP210,
CCDC117, PRR14L, UBE2L3, DNAJB1, IGSF3, PATJ, DNTTIP2, ZNF681, HTATIP2, SC5D, SMC1B, EXO5, CLMN, AKAP5, CCNE1, ARHGEF16, SLC35A3, ZNF93, GUCD1, CLTRN, STS, KRCC1, PHKA1, FBXO42, CPPED1,
ACSS1, PPP1R3F, NHSL3, CALR, FARP1, LOC100129148, PIMREG, LYG2, KCNK6, TRAFD1, PTPMT1, CYP1A1, UMPS, PLCD4, TBCK, FARP2, VSIG10L, AMOT, ZNF547, AIF1L, LINC00674, LLGL2, RHBDL3, SYAP1, F11R,
PROSER2, GPX2, PCTP, MPZL3, HAT1, TIMM17A, DAPK2, TLCD4, LOC100506136, POLR3H, POTEF, ICMT, RC3H1, OAT, CCNE2, TMEM38A, GRB10, CADM4, MIR570HG, SRP54, DLL4, LOC202181, LOC100507002, FUNDC1, FIRRM,
ZNF594, TUBB4A, CDR2, ZNF649, LOC100506504, GFPT1, ZNF833P, ATP6AP2, FAM169A, RTN3, ZNF426, SDHA, AXDND1, TOR3A, CPLX1, TXNRD3, KIAA0040, ADPRHL1, STMP1, BEND7, MT-TR, DUSP2, RPS6KA1, SERHL, TAS1R3,
ENO4, MANSC1, ATXN10, ALDH18A1, TRANK1, SPRY1, RAB20, PAQR5, USP37, MT-CO1, UBE2T, ZSCAN25, PRDX4, FASTKD5, SH3TC1, SLC1A4, ZNRF2, PRMT2IP, AHSA1, ZFX, SUCLA2, GNAL, GPAT2, KIAA2013, MCM2,
HYCC2, TSPYL2, MIP, ASS1, ZNF709, EXOSC9, AIMP1, KPNA1, SULT1A2, CHST15, VAMP8, MAP3K15, SPAG1, ABLIM1, TREX2, ZNF607, TSPAN33, ASAH1, DCTN6, EPB41L5, PSMA3, HIRA, CDK18, VASH2, PSPH,
FAM174B, LINC02901, TSPAN13, ARHGAP44, FOXRED2, MT-ATP8, CC2D1A, ELAVL1, SLC22A23, SLC25A4, PRSS54, CNOT4, HSPE1, AP5M1, CORO2A, PLD3, CCDC88C, MBD4, RRAGD, TTF2, ZNF92, HSPE1-MOB4, G3BP2, DNAJA1, JUP,
THAP3, CFAP61, SAR1B, ADAMTS4, PIR, LMAN2L, PGBD1, NEURL1B, SEPTIN2, PIR-FIGF, NUP42, IRF5, SMC1A, PSMD1, ZNF398, CTSH, CEP295, MFSD6, TUBGCP5, OCIAD2, ADAP2, FLVCR2, MMACHC, ZNF814, RHOV,
DHX9, CIMIP2A, DNAJB11, ZNF876P, MT-TG, HSPA12A, ZNF680, NANS, IGFBP4, LARP7, PRRG4, SRRT, TOB1, TRAK1, MT-CO2, DAAM1, SLC22A5, DENND11, C1orf226, FBXW4P1, PIM2, PTGFRN, CSTF3, MAD2L1, LOC100506071,
DYSF, RPS6KL1, IFT27, SEC31A, MRPL1, ACACB, FAM13B, PSMA4, MT-TH, YWHAH, TRAPPC2B, TUBB4B, CACYBP, PPID, ZNF160, PFKFB1, ETFA, ITPR3, CCDC127, SETX, PLEKHG4, FOS, B3GALT6, ABHD5, PROSER2-AS1,
PPP1R12B, SLC34A3, CORT, SGPP2, CARMIL1, FIGNL1, TMT1A, PPM1F, ORC6, VAMP5, ABCD3, N4BP3, SEC24D, HOMER2, SKP1, ZFHX2, DSG2, NOS1AP, SRSF10, SRPRB, RPA2, MIR570, MEST, SQOR, NDUFA6,
NXF1, MYH10, AIFM3, AFAP1L2, MGST1, SRGAP3, COCH, CALM2, GPR35, ETNK1, MANF, SHROOM3, PRAG1, IDH3A, CBX3, PAK6, HSPA1B, TAGLN2, ZNF700, BCR, E2F1, SLC7A8, LUC7L2, ZNF841, HIGD1B,
KLHL15, ZNF780B, MFAP1, ZNF223, ANGEL1, TESK2, SEC61G, FEM1C, HADH, DNAJA4, MT-TA, ILKAP, BCL2L11, AIMP2, SCARA3, RIPK4, FRAS1, ACTR3C, TST, ATP2B4, TRMT10C, SMKR1, MCCC2, RAD51C, CFD,
SNX4, SLC29A2, UNC5CL, EIF2AK3, FAAH, STIM2, GSR, C1orf74, ATP6V1A, CISD2, MATN2, HLA-DMB, HMCES, MYD88, NEDD9, IGSF8, GNL2, LOXL4, CTNNBIP1, FAM47E, PKP2, MAP6D1, SARAF, SACK1H, MAP7D2,
AOPEP, PHAF1, TRERF1, ARHGEF7, TXNDC16, PPME1, TOPBP1, RPS6KA2, TENT5C, RINT1, RGL3, NFATC3, ESYT2, ACSM3, EIF1AD, KEAP1, AP1B1, DTL, RIMKLA, SPTY2D1, SRSF6, EXOSC10, MANBA, EXPH5, PALD1,
GTF2A2, UBQLN2, KLHL22, SFPQ, RAE1, OPLAH, MYBL2, CPM, CCSAP, NPEPPS, LGALS8, PPAT, PRR15L, ZNF107, PDCD6, C5orf22, RMI1, LRRC8E, NOXO1, GGA1, CASTOR3P, DUSP4, SYNGR1, KAZN, POLR3K,
MOAP1, FASTK, PHF8, ADAMTS7, CERS4, CARD9, HUWE1, ACBD3, ZNF672, MEGF6, GK5, ANK1, PDE3B, COL4A4, FANCM, PPP2R1B, SPTSSA, VWA1, TUBD1, PI4KA, LOC100506459, PCYOX1L, COX19, GNL3L, SUMO1,
MMP15, LEAP2, IFI30, MT-TP, MAP7, TEC, APOO, MRTFA, PDCD10, LEKR1, RNF43, TRIM47, ARHGAP26, SOX15, ARAF, SLTM, MRPS33, MRPL49, GLS, TNPO2, TRAF3IP3, NEK9, PPIG, LOC100506544, TEF,
PRKAR1B, PPP1R7, UBE2F-SCLY, ZNF85, NPTN, TMEM140, MACROD2, MAGEF1, FZD5, CTSV, PCDH1, POMP, CD24, SCFD2, NHS, CTDSPL, ZDHHC11, HIP1R, CFAP263, ALG1L2, SLC9A3-OT1, RAPGEF6, WEE1, ABCA3, SMO,
SNORA14B, FAHD2CP, ABTB2, ZFP14, HOOK2, UTP3, ARL8A, CABLES2, PLK4, MT-TT, CRISPLD2, ALDH2, GCLM, SUSD1, AGFG2, DYNLT2B, SRSF1, ZNF296, KIAA0930, POLR2F, SDF2L1
